Compound: DORIPENEM
Species: Homo sapiens
Database: Probes & Drugs

Targets (19):
- PBPB: inhibitor, antagonist
- MRCA: inhibitor; drug target
- DACA: inhibitor; drug target
- OXA-239: inhibitor; covalent
- PTGS1 (prostaglandin-endoperoxide synthase 1): biochemical pActivity 4.55
- DACB: inhibitor; drug target
- FOLP: inhibitor
- OXA-48: inhibitor; covalent
- BLAC: inhibitor; covalent
- OXA-1: inhibitor; covalent
- FTSI: inhibitor; drug target
- MRCB: inhibitor; drug target
- OXA-51: inhibitor; covalent
- BLAOXA-33: inhibitor; covalent
- PBP4: inhibitor, antagonist
- LDTB: inhibitor; covalent
- DACC: inhibitor; drug target
- MRDA: inhibitor; drug target
- CACNA1C (calcium voltage-gated channel subunit alpha1 C): cellular pActivity 5.7
